Organism: Rattus norvegicus
Source: miEAA, MNDR mature

microRNAs (44):
rno-miR-34b-3p rno-miR-142-3p rno-miR-124-3p rno-miR-18a-3p rno-miR-352 rno-miR-31a-3p rno-miR-34a-5p rno-miR-9a-3p rno-miR-25-3p rno-miR-20b-5p rno-miR-433-3p rno-miR-293-3p rno-miR-451-5p rno-miR-34a-3p rno-miR-27a-3p rno-miR-146b-5p rno-miR-125b-5p rno-miR-322-5p rno-miR-142-5p rno-let-7c-5p rno-miR-324-5p rno-miR-376b-3p rno-miR-9a-5p rno-miR-19b-3p rno-miR-466c-3p
rno-miR-144-3p rno-miR-496-3p rno-miR-126a-3p rno-miR-21-5p rno-miR-137-3p rno-miR-672-3p rno-miR-29b-3p rno-miR-501-5p rno-miR-484 rno-miR-154-3p rno-miR-23b-3p rno-miR-17-5p rno-miR-363-3p rno-miR-199a-3p rno-miR-30c-5p rno-let-7a-5p rno-miR-29a-3p rno-miR-106b-3p rno-miR-291a-5p

microRNA set: Radiculopathy
